# Pancreatic stem cell, Pancreas

Organism: Mus musculus
Source: CellMarker 2.0
Tissue: Pancreas
Condition: normal

Marker genes (2):
- Met (met proto-oncogene, receptor tyrosine kinase): reported as c-Met; experiment (PMID 17381540)
- Dclk1 (doublecortin-like kinase 1): experiment (PMID 20522640)

Cell Ontology: CL:0000034
Papers: Identification and characterization of label-retaining cells in mouse pancreas. Differentiation; research in biological diversity 2007 (PMID 17381540) | Identification of a novel putative pancreatic stem/progenitor cell marker DCAMKL-1 in normal mouse pancreas. American journal of physiology. Gastrointestinal and liver physiology 2010 (PMID 20522640)
